Organism: Mus musculus
Source: RegNetwork

Targets (15):
Ubc Yy1 Hdac1 Ndn Foxn2 Pja1 Tbx2 Maged1 Srf Spen Runx2 Ccnd1 Pthlh Twist1 Dkk1

Regulator: Msx2 (msh homeobox 2)
